# ATP5C1

Organism: Homo sapiens
Source: miEAA, miRTarBase mature

microRNAs (11):
hsa-miR-3679-5p, hsa-miR-1185-5p, hsa-miR-632, hsa-miR-4649-3p, hsa-miR-3605-5p, hsa-miR-1231, hsa-miR-3655, hsa-miR-4288, hsa-miR-30b-5p, hsa-miR-16-5p, hsa-miR-7162-3p
